Phenotype: Purkinje cell layer valvula cerebelli
Species: Danio rerio
Database: ZFIN single-gene phenotypes, by affected structure or process
Description: Portion of tissue that is part of the valvula cerebelli and contains Purkinje cells.
Identifier: ZFA:0001709
Parent terms: is a anatomical entity; is a portion of tissue; part of valvula cerebelli
Child terms with annotated genes: Purkinje cell (16)
Aspect: zebrafish anatomy

Genes whose perturbation gives this phenotype (1):
- znf536 (zinc finger protein 536): (Purkinje cell decreased distribution) znf536<ck109a/ck109a> ZDB-PUB-240209-9

Further genes annotated to more specific terms (16):
polr3b, gjd2b, ift54, sil1, reln, vldlr, stub1, vps41, snx14, npc1, atxn7, prmt8b, atg4da, sacs, dab1a, nop56
